Organism: Homo sapiens
Source: Harmonizome dataset TargetScan Predicted Nonconserved microRNA Targets
Set type: microRNA
Association: target gene-microRNA associations predicted using nonconserved miRNA seed sequences
Measurement: association by computational motif search

Genes (313):
FAN1, CAV2, MRPS9, PSG5, PSG3, KRTAP4-9, IFITM10, ZFC3H1, SMYD3, ZDHHC13, TIMM13, SPDYE3, DNAJB3P, EIF3J, NIPAL3, UTP6, TMEM9B, ARF4, ZNF382, PRKAB2, DEFB106A, CEACAM8, ASPHD2, NAALAD2, RAPGEF6,
SLC25A36, DEFB106B, ODF2L, SPDYE1, LINC03042, PROK1, PHC1, SPDYE2, SH3PXD2B, TMEM267, RFLNB, FRAS1, PGK1, NPHS2, OAS2, SPDYE5, SPDYE2B, BORCS5, NIN, MTERF4, BORCS8, WHRN, SLC38A4, ZNF337, SNX10,
EGLN2, YTHDF1, SPDYE6, GCFC2, CD300E, GRIN2A, ANKS6, PLSCR4, HECW1, SLC46A2, SUMF2, SHISA7, DAND5, DGKB, LYRM4, ZNF491, SHISA3, POFUT1, IGFL3, ZIK1, FGA, RASSF1, NTM, CDS1, MRPL11,
RCN1, CCDC24, SGCB, IRAK1, MAPK14, POLB, DLST, PET117, IL13, MYOM2, TRAIP, MEF2A, AOC1, AUTS2, GOLGA7B, SLAMF1, FAM131B, ADAMTS17, STX4, ARNT2, LARGE2, CDKN2B, RBP3, CAND1, KLK2,
CINP, DBNL, MAP6, ADAMTS16, F7, MRTFB, DKK3, REXO4, ABT1, PSAP, PINK1, CABP7, ZNF286B, ZBED10P, ZNF286A, COG3, LAMP2, ZNF831, NXPH1, KLF14, ZNF559-ZNF177, PPP1R18, SACK1C, URM1, ZNF488,
STRA6, LPIN1, SLC39A1, ZNF177, NHERF1, CREB3L3, MS4A2, SLC24A4, TULP4, ADAMTSL1, EXTL1, TNFRSF8, SLC22A31, RHBDL3, MTFP1, PYDC1, GTPBP10, SH3BP5L, ARHGEF15, RABL2B, SLC36A1, SMPD1, RILPL1, TRAK1, AKAP1,
RBM15B, MLH3, SLC25A29, CERK, SMCO1, LANCL1, SLC12A7, KCTD5, CLDN11, PDGFD, NT5DC3, FBXO46, STARD9, PTPN18, CHST8, TRABD, DPT, KIAA1755, TMEM215, DYSF, ZNF506, ATP1A2, GJB4, ALDH4A1, SPATA31D4,
MAP3K14, RABL2A, CARM1, SASH1, FNTB, TPRG1L, SPATA31D3, RITA1, CHURC1-FNTB, MCF2L, KLHL5, IGFBP5, HSPE1-MOB4, MAU2, MTPN, CIB2, POLH, CRELD1, IP6K3, TRAF7, MOB4, PNO1, PITPNA, GALNT9, ZFP64,
GRHL2, CEACAM19, ADAMTS2, TTYH1, ITGA4, CDC42EP2, FAIM2, RAB36, HOXA7, TXNRD1, DPY19L1, MKNK1, DNPEP, CNTLN, PLAAT1, SLC36A2, METTL14, SUV39H1, SLC25A45, NPSR1, IQCE, CPLX3, PTGFR, SGTA, RNF44,
UBTF, ZNF326, CARHSP1, RANGAP1, CPB2, PREPL, MAPK1, PTAFR, RAB15, UBE3D, PTCHD1, SUV39H2, ACP7, KCNA3, USP46, HSBP1L1, C11orf21, SACK1G, ANKS3, RAB11FIP5, ST6GAL1, ZNF615, SIGLEC1, CDC42BPB, KLHL1,
MFAP5, ANKRD12, LYPD1, MTRF1, NFE2L1, NHLRC1, KCNC4, ARSA, PIEZO2, DISC1, KLF15, GRM7, LYSMD4, INTS2, SIGLEC6, CHST14, LUZP1, EGLN3, NCDN, SLC5A1, GRAP, SPINK2, ILRUN, C3orf62, TMEM63C,
GLIPR2, PDF, C4orf46, ADRA2A, ZFP1, BPIFC, TNS4, CCDC97, AARS2, IRF8, SLF2, OXNAD1, CBX7, UBE2G2, SYNM, MUC5B, WSCD1, RHD, SLC25A44, SETD7, ZNF594, GID8, ZNF471, FAM220A, IL24,
BMP8B, FHIP2A, IQCH, ITPKB, XPO4, VCAM1, SLC2A10, L1CAM, EXOG, CBLL1, FIBCD1, GABPB1, ALDH3A2

Gene set: hsa-miR-346
microRNA 346. microRNAs (miRNAs) are short (20-24 nt) non-coding RNAs that are involved in post-transcriptional regulation of gene expression in multicellular organisms by affecting both the stability and translation of mRNAs. miRNAs are transcribed by RNA polymerase II as part of capped and polyadenylated primary transcripts (pri-miRNAs) that can be either protein-coding or non-coding. The primary transcript is cleaved by the Drosha ribonuclease III enzyme to produce an approximately 70-nt stem-loop precursor miRNA (pre-miRNA), which is further cleaved by the cytoplasmic Dicer ribonuclease to generate the mature miRNA and antisense miRNA star (miRNA*) products. The mature miRNA is incorporated into a RNA-induced silencing complex (RISC), which recognizes target mRNAs through imperfect base pairing with the miRNA and most commonly results in translational inhibition or destabilization of the target mRNA. The RefSeq represents the predicted microRNA stem-loop. [provided by RefSeq, Sep 2009] (NCBI Entrez Gene Database, 442911)
Link: http://www.targetscan.org/cgi-bin/targetscan/vert_70/targetscan.cgi?mirg=hsa-miR-346
